nuclear chromosome segregation (GO:0098813)
Drosophila melanogaster, FlyEnrichr library GO Biological Process GeneRIF Predicted zscore

Set type: genes predicted for the term from their co-expression with genes already linked to it

Genes (89):
Acf, ADD1, ago, asp, Bap170, bin3, Blm, Brca2, Capr, Cenp-C, Chd1, chif, cmet, CycE, dco, Dcr-1, del, dom, dx, E(bx), east, elg1, Etl1, Fs(2)Ket, G9a,
Girdin, Grip84, gwl, H, hang, Hira, hop, Ino80, Jarid2, jumu, kis, Klp10A, lin, mei-41, Mi-2, msk, msl-1, msps, Mgtor, mu2, mud, mus101, nej, nito, NSD,
Nup153, Nup154, Nup358, Nup98-96, Pcl, PolD1, PolH, Polr2A, polybromo, Ptp69D, Ranbp21, raptor, Rbf, rictor, rig, rin, Rme-8, rno, rod, Sas-4, Scm, Set8, Sfmbt, skd, slpr,
smg, snama, Spc105R, spd-2, srl, ssp2, Sym, Tlk, Top1, Top2, TppII, Uba1, woc, yem
